Organism: Caenorhabditis elegans
Source: Gene Ontology annotations
Aspect: molecular function
Evidence codes: IEA electronic annotation

Genes annotated directly (1):
- agt-1 (Methylated-DNA--protein-cysteine methyltransferase): enables, IEA

GO term: methylated-DNA-[protein]-cysteine S-methyltransferase activity
Catalysis of the reaction: DNA (containing 6-O-methylguanine) + (protein)-L-cysteine = DNA (without 6-O-methylguanine) + protein S-methyl-L-cysteine.
Identifier: GO:0003908
Synonyms: DNA-6-O-methylguanine:[protein]-L-cysteine S-methyltransferase activity; MGMT
Parent terms: is a S-methyltransferase activity; is a protein methyltransferase activity
